# LOW HAND GRIP STRENGTH (60 YEARS AND OLDER) (EWGSOP)

Organism: Homo sapiens
Source: Enrichr library GWAS Catalog 2025
Set type: genes mapped to variants associated with a trait
Resource: https://www.ebi.ac.uk/gwas

Genes (15):
- DSCAM (DS cell adhesion molecule)
- PKD1 (polycystin 1, transient receptor potential channel interacting)
- HLA-DRB1 (major histocompatibility complex, class II, DR beta 1)
- ZNF678 (zinc finger protein 678)
- SLC39A8 (solute carrier family 39 member 8)
- AOC1 (amine oxidase copper containing 1)
- ALDH1A2 (aldehyde dehydrogenase 1 family member A2)
- TGFA (transforming growth factor alpha)
- ZBTB38 (zinc finger and BTB domain containing 38)
- FTO (FTO alpha-ketoglutarate dependent dioxygenase)
- GDF5 (growth differentiation factor 5)
- DYM (dymeclin)
- RBBP6 (RB binding protein 6, ubiquitin ligase)
- ERP27 (endoplasmic reticulum protein 27)
- BRSK1 (BR serine/threonine kinase 1)
